Organism: Bos taurus
Source: Gene Ontology annotations
Aspect: molecular function
Evidence codes: IBA biological aspect of ancestor

Genes annotated directly (1):
- HCRT (hypocretin neuropeptide precursor): enables, IBA

GO term: type 2 orexin receptor binding
Binding to a type 2 orexin receptor.
Identifier: GO:0031772
Synonyms: OX2 orexin receptor binding; type 2 hypocretin receptor binding
Parent terms: is a orexin receptor binding
